TFDP3 (transcription factor Dp family member 3)
Homo sapiens, ChEA3 tissue library, osteoblast

Content: genes co-expressed with the factor in samples of this tissue

Co-expressed genes (300):
RP11-597A11.3 SUMO2P13 RP11-524C21.1 RP11-57C19.6 OR2AO1P USP9YP21 RP11-12A20.13 CTD-2560C21.1 MTND5P17 PSMA8 DMRTC1 RNASEH2CP1 ANKRD36P1 CST13P RPL21P50 MTCO3P4 MTND4P4 RP11-101P17.14 SMC4P1 WBP1LP4 RP11-440G2.2 RP11-290D2.5 RP11-857B24.3 UBE2Q2P10 RP1-21O18.3
MTND1P16 GAPDHP34 VN1R84P EXOC7P1 RP11-193F5.4 MAGEA5P CH507-210P18.3 LSP1P2 RPL23AP76 RP11-439I14.3 RP11-492C2.1 RP11-1085N6.1 OR51S1 IGKV1D-35 AC017080.1 CTD-2269E23.4 CTD-3066C23.1 OR9M1P TMEM207 ZNF736P11Y OR5M11 CTD-2197M16.1 TAS2R60 RP11-548K12.5 RP11-712C7.2
RP11-11A9.2 MT1CP PRYP6 SELENOWP1 PHF2P2 AC098592.7 RP11-31H5.1 RP11-196I18.2 OR4C4P SSMEM1 RFPL1 ATP5PFP1 IL21 AC007253.1 BDH2P1 AC005741.2 RP11-451O18.1 RP11-428G5.1 OR1N1 AC084121.14 RPL21P38 GAPDHP15 CDK2AP2P2 KRT28 AC005522.6
RP11-325K19.6 ANKRD7 RP11-1079K10.1 AC145141.1 RP11-874G11.1 UGT1A12P LL0XNC01-73E8.1 LYPLA2P1 AC009362.2 SAPCD2P4 RP11-63A23.2 CTD-2526A2.6 RP11-601I15.1 NACAP5 KRT37 FAM236A SNRPCP13 RPL7P2 GKN2 CTC-295J13.3 RP11-548K12.3 RP11-564P9.1 RP5-884C9.3 AC018641.7 TFAP2C
AC079248.1 PPP6R2P1 MEMO1P1 CH17-333M13.1 TUBB8B RP11-629O1.4 RP11-756P10.7 ASB10 RP11-744O11.2 AC003973.1 RPS27P14 DNAJC19P1 CALR4P NPHS2 RP11-972L6.2 AC034198.7 AC111200.7 RP11-129O7.2 RP11-626A5.2 PFKFB1 RP11-46H11.2 AC098614.1 BTF3L4P1 RP11-857B24.2 RBMXL2
RP11-278L15.4 CD8B2 BHLHE41 RP11-159H10.1 OR10J8P RP11-163O19.16 KRTAP8-1 RP11-15J23.1 H4C12 AP006288.1 KRTAP6-2 LA16C-13E4.3 RP1-273P12.1 RP11-552J9.11 AC005255.5 CLDN17 COX6CP12 DEFB133 MTCO2P8 MTCYBP27 NDUFA5P12 OR2T12 OR7G15P OTOR RP1-69B13.2
RP11-299H22.4 RP11-416K24.1 RP11-44F14.4 RP4-639J15.2 RP5-947P14.2 RPEP5 RPL7P54 TRAJ9 TRAV7 VN1R76P YPEL5P1 SDHCP1 BOLA2P1 RPL12P3 OR8K5 OR10T1P RP11-864G5.8 RP11-471G13.2 CTD-2139B15.1 AC021021.1 MTND4LP11 CPNE4 RPS26P35 ACTBP12 RP11-138H8.4
OR10J2P OR10G1P OR4A40P OR52P2P AC114812.10 RP11-666O2.1 RP11-573M3.4 AP000620.1 SLC25A5P3 RP11-524L6.4 CCL1 RP11-131M6.1 KRT8P1 RP3-393E18.3 NANOGP8 AL592183.1 TRAV12-2 HMGN1P38 OR4D11 KRTAP13-1 RP11-505K9.3 ARSDP1 RP5-981L23.2 DMRTC1B RP11-1152B5.1
IFNWP9 RP4-595K12.2 RP11-400K9.2 RP11-410L14.1 ARHGEF15 CEACAMP6 RP11-632K20.8 RP11-293F5.8 MTND5P30 TEKT1 NEFH ZNF735 C17orf100 RP11-572M11.2 TRAJ1 HSD3BP1 PPP2R2DP1 GAPDHP41 RP11-30H9.1 SMIM43 AC114737.3 ASS1P5 OR4N5 STAP1 KRT16P4
HNRNPA3P2 FOXD4L3 RP11-77I22.4 RP1-125I3.4 RP11-252A24.8 RP11-6L6.2 BNIP3P5 PTP4A2P2 RP11-1094M14.7 H4C10P ARPC3P5 RP11-33E24.3 MTCO1P14 RPL23AP41 FAT1P1 OLIG1 MSGN1 SPANXD FAR1P1 AC010731.6 RP11-173M1.3 ASNSP6 PSAT1P2 ZIM2 XIAP
RP11-1053O12.1 MECP2 PPP4R3C ASPG AC007322.1 OR51F1 RP11-132E11.4 GNG5P3 APOOP2 RP11-210K20.6 RP11-411B10.8 VBP1 EPPIN-WFDC6 LCE3A RP4-675G8.3 TMSB4XP2 RP11-237P21.1 RP11-655G22.2 RP11-708H21.1 GABRG1 MTND6P7 CFL1P2 TAFA4 RP11-428J1.2 CTC-563A5.4
OR51I2 ARHGEF33 TRAV37 BX842568.2 G6PD TGIF2-RAB5IF RP11-9M16.3 RPS7P11 TMEM273 GCNT1P4 RP11-688D15.1 TTLL2 NPPB RP1-96H9.5 AP000281.1 FDPSP5 RP11-173G21.1 RP11-464D20.2 LRRC15 RP11-374M1.10 RPL31P35 DPPA5 OR7K1P RP4-641G12.3 CHCHD2P5
